# WAY-230580

Organism: Homo sapiens
Source: Probes & Drugs

Targets (5):
- MEN1 (menin 1): biochemical pActivity 4.4
- KMT2A (lysine methyltransferase 2A): biochemical pActivity 4.4
- LMNA (lamin A/C): biochemical pActivity 7.05
- ALDH1A1 (aldehyde dehydrogenase 1 family member A1): biochemical pActivity 5.6
- RORC (RAR related orphan receptor C): biochemical pActivity 4.95
